Organism: Homo sapiens
Source: miEAA, NPInter precursor

microRNAs (2):
hsa-mir-222, hsa-mir-320a

microRNA set: RP5-1021I20.5
